# microtubule (GO:0005874)

Organism: Saccharomyces cerevisiae
Source: YeastEnrichr library GO Cellular Component 2018
Set type: genes annotated to a Gene Ontology cellular component

Genes (35):
- CDC11 (septin CDC11)
- IRC15 (Irc15p)
- KAR3 (Kar3p)
- TUB1 (alpha-tubulin TUB1)
- DYN2 (dynein light chain)
- STU2 (Stu2p)
- BIR1 (survivin)
- DYN1 (dynein heavy chain)
- KIP1 (Kip1p)
- KIP3 (tubulin-dependent ATPase KIP3)
- KIP2 (Kip2p)
- DAD1 (Dad1p)
- TUB4 (gamma-tubulin)
- FIN1 (Fin1p)
- PAC11 (dynein intermediate chain)
- BIK1 (Bik1p)
- NDL1 (Ndl1p)
- SMY1 (Smy1p)
- SHE1 (She1p)
- SLI15 (Sli15p)
- BIM1 (microtubule-binding protein BIM1)
- MHP1 (Mhp1p)
- SPR28 (septin SPR28)
- DYN3 (dynein light intermediate chain)
- CIN8 (kinesin motor protein CIN8)
- ASE1 (Ase1p)
- IPL1 (aurora kinase)
- TUB2 (beta-tubulin)
- TUB3 (alpha-tubulin TUB3)
- CDC10 (septin CDC10)
- KAR9 (Kar9p)
- CIK1 (Cik1p)
- EMG1 (18S rRNA pseudouridine methyltransferase)
- NUF2 (kinetochore-associated Ndc80 complex subunit NUF2)
- PAC1 (Pac1p)
